Organism: Caenorhabditis elegans
Source: Alliance of Genome Resources curated wild-type expression

Genes expressed here (3):
- tba-9 (Tubulin alpha chain): (Nematoda Life Stage, in situ reporter) PMID:20421600
- tbb-4 (Tubulin beta-4 chain): (Nematoda Life Stage, in situ reporter) PMID:20421600
- ttll-11 (Tubulin polyglutamylase ttll-11): (Nematoda Life Stage, in situ reporter) PMID:29129530

Further genes annotated to more specific terms (36):
arl-13, arl-6, bbs-1, bbs-2, bbs-5, bbs-8, cat-2, ceh-13, che-13, che-2, cho-1, crim-1, daf-25, dmd-3, dop-4, eat-20, eat-4, gly-2, ida-1, ins-2, ldb-1, lov-1, mab-20, mab-21, mab-23,
mab-3, mec-6, nphp-1, osm-12, osm-5, pkd-2, sop-3, ten-1, unc-130, unc-17, unc-47

Structure: ray neuron type A
type A neuron in male sensory ray.
Identifier: WBbt:0006972
Parent terms: is a ray neuron
Child terms with annotated genes: R5A (27); R7A (26); R9A (29); R1A (27); R2A (29); R3A (27); R4A (28); R6A (29); R8A (27)
